third cranial nerve disease
Homo sapiens, Alliance of Genome Resources disease annotations

Diseases of the oculomotor nerve or nucleus that result in weakness or paralysis of the superior rectus, inferior rectus, medial rectus, inferior oblique, or levator palpebrae muscles, or impaired parasympathetic innervation to the pupil. With a complete oculomotor palsy, the eyelid will be paralyzed, the eye will be in an abducted and inferior position, and the pupil will be markedly dilated. Commonly associated conditions include neoplasms, CRANIOCEREBRAL TRAUMA, ischemia (especially in association with DIABETES MELLITUS), and aneurysmal compression. (From Adams et al., Principles of Neurology, 6th ed, p270)

Identifier: DOID:562
Synonyms: cranial nerve III diseases; disorder of oculomotor nerve; oculomotor nerve disease; Oculomotor Nerve Disorder; oculomotor nerve disorders; Oculomotor Nerve Palsies
Parent terms: is a ocular motility disease; is a cranial nerve disease
Evidence codes: IEA electronic annotation

Associated genes (1):
- NTRK2 (neurotrophic receptor tyrosine kinase 2): marker via orthology, IEA based on Ntrk2 (Rno)
